CAPSL (Homo sapiens): relations recorded in curated interaction databases

CAPSL interacts with APP (BioGRID) [PMID 21832049]; BIRC6 (BioGRID) [PMID 33961781]; DLGAP5 (BioGRID) [PMID 33961781]; EML4 (BioGRID) [PMID 33961781]; LCN1 (BioGRID) [PMID 33961781]; NEDD8-MDP1 (BioGRID) [PMID 33961781]; TUBA1A (BioGRID) [PMID 33961781]; TUBA1B (BioGRID) [PMID 33961781]; TUBA1C (BioGRID) [PMID 33961781]; TUBB2A (BioGRID) [PMID 33961781]; TUBB3 (BioGRID) [PMID 33961781]; TUBB4B (BioGRID) [PMID 33961781]; TUBB8 (BioGRID) [PMID 33961781].